microRNA set: NME1
Species: Homo sapiens
Database: miEAA, NPInter mature

microRNAs (35):
- hsa-miR-1193
- hsa-miR-1207-3p
- hsa-miR-1229-3p
- hsa-miR-125a-3p
- hsa-miR-125b-5p
- hsa-miR-1272
- hsa-miR-141-3p
- hsa-miR-146a-3p
- hsa-miR-146b-3p
- hsa-miR-148a-3p
- hsa-miR-155-3p
- hsa-miR-200a-3p
- hsa-miR-2054
- hsa-miR-216a-3p
- hsa-miR-221-3p
- hsa-miR-28-3p
- hsa-miR-29a-3p
- hsa-miR-30b-3p
- hsa-miR-3167
- hsa-miR-3192-5p
- hsa-miR-335-3p
- hsa-miR-362-5p
- hsa-miR-371a-3p
- hsa-miR-379-3p
- hsa-miR-411-3p
- hsa-miR-4257
- hsa-miR-4270
- hsa-miR-450b-3p
- hsa-miR-486-3p
- hsa-miR-500b-5p
- hsa-miR-532-3p
- hsa-miR-542-3p
- hsa-miR-589-3p
- hsa-miR-708-3p
- hsa-miR-766-3p
